Set: IRIGENOL
Species: Homo sapiens
Database: Harmonizome dataset DGIdb Drug Targets 2026
Link: https://dgidb.org/results?searchType=drug&searchTerms=IRIGENOL
Set type: drug
Association: protein-drug associations by data aggregation and curation
Measurement: association by data aggregation

Genes (14):
RGS17 CBFB RUNX1 TDP1 BLM ALOX15 RECQL APEX1 HPGD POLK KDM4E ALDH1A1 MAPT VDR
